GO term: detection of temperature stimulus involved in sensory perception
Species: Mus musculus
Database: Gene Ontology annotations
Description: The series of events in which a temperature stimulus is received and converted into a molecular signal as part of sensory perception.
Identifier: GO:0050961
Synonyms: sensory detection of temperature stimulus; sensory detection of temperature stimulus during sensory perception; sensory detection of thermal stimulus during sensory perception; sensory perception, sensory detection of temperature stimulus; sensory perception, sensory detection of thermal stimulus; sensory perception, sensory transduction of temperature stimulus
Parent terms: is a detection of temperature stimulus; is a detection of stimulus involved in sensory perception; part of sensory perception of temperature stimulus
Child terms with annotated genes: detection of temperature stimulus involved in thermoception (5); detection of temperature stimulus involved in sensory perception of pain (28)
Aspect: biological process
Evidence codes: IMP mutant phenotype

Genes annotated directly (1):
- Asic3 (acid-sensing ion channel 3): acts upstream of or within, IMP PMID:11754838

Further genes annotated to more specific terms (31):
Cxcr4, Arrb2, Disc1, Opn4, Lxn, Nrg1, Pawr, Mmp24, Trpv1, Tac1, Scn9a, Scrn3, Scn11a, Cxcl12, Htr2a, Comt, Cartpt, Scn10a, Nr2f6, Calca, Rho, Tlr4, Prdm12, Ntrk1, Ephb1,
Wdr47, Ntsr1, Ano1, Grik2, Tac4, Adora1
